# Abnormal Forebrain Development MP:0003232

Organism: Mus musculus
Source: Enrichr library MGI Mammalian Phenotype Level 4 2024
Set type: genes associated with a phenotype
Resource: http://www.informatics.jax.org/

Genes (105):
- Tiprl (TIP41, TOR signalling pathway regulator-like (S. cerevisiae))
- Ovol2 (ovo like zinc finger 2)
- Scrib (scribbled planar cell polarity)
- Ppp1r35 (protein phosphatase 1, regulatory subunit 35)
- Id4 (inhibitor of DNA binding 4)
- Dlc1 (deleted in liver cancer 1)
- Otx2 (orthodenticle homeobox 2)
- Zic5 (zinc finger protein of the cerebellum 5)
- Ipo9 (importin 9)
- Sass6 (SAS-6 centriolar assembly protein)
- Cdk5rap2 (CDK5 regulatory subunit associated protein 2)
- Ctnnb1 (catenin beta 1)
- Wdfy3 (WD repeat and FYVE domain containing 3)
- Dlg3 (discs large MAGUK scaffold protein 3)
- Tgif1 (TGFB-induced factor homeobox 1)
- Ttl (tubulin tyrosine ligase)
- Pagr1a (PAXIP1 associated glutamate rich protein 1A)
- Coq6 (coenzyme Q6 monooxygenase)
- Rad9b (RAD9 checkpoint clamp component B)
- Nog (noggin)
- Nsmce2 (NSE2/MMS21 homolog, SMC5-SMC6 complex SUMO ligase)
- Tcof1 (treacle ribosome biogenesis factor 1)
- Foxc1 (forkhead box C1)
- F3 (coagulation factor III, tissue factor)
- Apaf1 (apoptotic peptidase activating factor 1)
- Pgap1 (post-GPI attachment to proteins 1)
- Tet1 (tet methylcytosine dioxygenase 1)
- Egr1 (early growth response 1)
- Opa1 (OPA1, mitochondrial dynamin like GTPase)
- Elp1 (elongator complex protein 1)
- Six3 (sine oculis-related homeobox 3)
- Slc30a9 (solute carrier family 30 (zinc transporter), member 9)
- Mdh2 (malate dehydrogenase 2, NAD (mitochondrial))
- Chmp1a (charged multivesicular body protein 1A)
- Tmem67 (transmembrane protein 67)
- Tbx20 (T-box 20)
- Dennd1a (DENN domain containing 1A)
- Smad2 (SMAD family member 2)
- Got2 (glutamatic-oxaloacetic transaminase 2, mitochondrial)
- Pcdh19 (protocadherin 19)
- Ankmy2 (ankyrin repeat and MYND domain containing 2)
- Mks1 (MKS transition zone complex subunit 1)
- Arx (aristaless related homeobox)
- Gsx2 (GS homeobox 2)
- Kdm6a (lysine (K)-specific demethylase 6A)
- Vax1 (ventral anterior homeobox 1)
- Vegfa (vascular endothelial growth factor A)
- Ctbp2 (C-terminal binding protein 2)
- Fgfrl1 (fibroblast growth factor receptor-like 1)
- Sptan1 (spectrin alpha, non-erythrocytic 1)
- Pax6 (paired box 6)
- Slc35b4 (solute carrier family 35, member B4)
- Bcor (BCL6 interacting corepressor)
- Ndufb5 (NADH:ubiquinone oxidoreductase subunit B5)
- Pdhb (pyruvate dehydrogenase (lipoamide) beta)
- Adam10 (a disintegrin and metallopeptidase domain 10)
- Pcgf1 (polycomb group ring finger 1)
- Alg10 (ALG10 alpha-1,2-glucosyltransferase)
- Nr6a1 (nuclear receptor subfamily 6, group A, member 1)
- Ranbp1 (RAN binding protein 1)
- Actr5 (ARP5 actin-related protein 5)
- Ift43 (intraflagellar transport 43)
- Uqcc3 (ubiquinol-cytochrome c reductase complex assembly factor 3)
- Fzd9 (frizzled class receptor 9)
- Med1 (mediator complex subunit 1)
- Ift88 (intraflagellar transport 88)
- Grhl2 (grainyhead like transcription factor 2)
- Trp73 (transformation related protein 73)
- Ndst1 (N-deacetylase/N-sulfotransferase (heparan glucosaminyl) 1)
- Cdk5r1 (cyclin dependent kinase 5, regulatory subunit 1)
- Slc40a1 (solute carrier family 40 (iron-regulated transporter), member 1)
- Junb (jun B proto-oncogene, AP-1 transcription factor subunit)
- Gnb1l (guanine nucleotide binding protein (G protein), beta polypeptide 1-like)
- Hhex (hematopoietically expressed homeobox)
- Hesx1 (homeobox gene expressed in ES cells)
- Rybp (RING1 and YY1 binding protein)
- Atp1b3 (ATPase, Na+/K+ transporting, beta 3 polypeptide)
- Zmym2 (zinc finger, MYM-type 2)
- Prdm15 (PR domain containing 15)
- Vps29 (VPS29 retromer complex component)
- Creld1 (cysteine-rich with EGF-like domains 1)
- Hibch (3-hydroxyisobutyryl-Coenzyme A hydrolase)
- Gbx2 (gastrulation brain homeobox 2)
- Vangl2 (VANGL planar cell polarity 2)
- Pigq (phosphatidylinositol glycan anchor biosynthesis, class Q)
- Slc39a4 (solute carrier family 39 (zinc transporter), member 4)
- Lrp6 (low density lipoprotein receptor-related protein 6)
- Col2a1 (collagen, type II, alpha 1)
- Enpp2 (ectonucleotide pyrophosphatase/phosphodiesterase 2)
- Pcnp (PEST proteolytic signal containing nuclear protein)
- Mycn (Mycn proto-oncogene, bHLH transcription factor)
- Sufu (SUFU negative regulator of hedgehog signaling)
- Bmp4 (bone morphogenetic protein 4)
- Glmn (glomulin, FKBP associated protein)
- Numb (NUMB endocytic adaptor protein)
- Ago2 (argonaute RISC catalytic subunit 2)
- Lrp2 (low density lipoprotein receptor-related protein 2)
- Npm1 (nucleophosmin 1)
- Casp9 (caspase 9)
- H13 (histocompatibility 13)
- Ssbp3 (single-stranded DNA binding protein 3)
- Zic2 (zinc finger protein of the cerebellum 2)
- Pign (phosphatidylinositol glycan anchor biosynthesis, class N)
- Rad9a (RAD9 checkpoint clamp component A)
- Fhod3 (formin homology 2 domain containing 3)
